Thyroid hormone receptor beta (THRB)
Therapeutic Target Database, successful target

Gene: THRB
Synonyms: c-erbA-beta; c-erbA-2; THR1; Nuclear receptor subfamily 1 group A member 2; NR1A2; ERBA2
Class: Nuclear hormone receptor
Function: High affinity receptor for thyroid hormones, including triiodothyronine and thyroxine. Nuclear hormone receptor that can act as a repressor or activator of transcription.

Drugs by highest clinical status
Approved: Dextrothyroxine Sodium (modulator)
Phase 2: MGL-3196 (agonist); MB-07811 (modulator); VK-2809 (agonist); BCT303 (modulator)
Phase 1: ZYT-1 (modulator); Axitirome (modulator); VK-0214
Clinical trial: tiratricol (agonist)
Investigative: 2-hexylphenyl acrylate (inhibitor); 1-(4-hexylphenyl)-3-(propylamino)propan-1-one (inhibitor); 4-(3-(Dimethylamino)propanoyl)-N-hexylbenzamide (inhibitor); (3,5-Dibromo-4-butoxy-phenyl)-acetic acid (inhibitor); GC-24 (inhibitor); (3,5-Dibromo-4-pentyloxy-phenyl)-acetic acid (inhibitor); (4-hexylphenyl)(oxiran-2-yl)methanone (inhibitor); 1-(4-(Hexyloxy)phenyl)-3-morpholinopropan-1-one (inhibitor); 1-(4-heptylphenyl)prop-2-en-1-one (inhibitor); 1-(4-octylphenyl)prop-2-en-1-one (inhibitor); 1-(4-HEXYLPHENYL)PROP-2-EN-1-ONE (inhibitor); 3-(dibutylamino)-1-(4-hexylphenyl)propan-1-one (inhibitor); 3-(3,5-Dibromo-4-hexyloxy-phenyl)-propionic acid (inhibitor); 3-(dimethylamino)-1-(4-hexylphenyl)propan-1-one (inhibitor); 4-(4-hexylphenyl)-4-oxobut-2-enoic acid (inhibitor); (3,5-Dibromo-4-hexyloxy-phenyl)-acetic acid (inhibitor); 1-(4-hexylphenyl)-3-morpholinopropan-1-one (inhibitor); 3-(dimethylamino)-1-(4-heptylphenyl)propan-1-one (inhibitor); 3-bromo-1-(4-hexylphenyl)propan-1-one (inhibitor); Detrothyronine (inhibitor); (E)-1-(4-heptylphenyl)but-2-en-1-one (inhibitor); (Z)-4-(4-hexylphenylamino)-4-oxobut-2-enoic acid (inhibitor); rT3 (agonist); 3-(4-(benzyloxy)-3,5-dibromophenyl)propanoic acid (inhibitor); 4-hexylphenyl propiolate (inhibitor); Cacodylate Ion (inhibitor)
